B cell negative selection
Rattus norvegicus, Gene Ontology annotations

Any process leading to negative selection in B cells. Mechanisms of negative selection include anergy and deletion.

Identifier: GO:0002352
Synonyms: B lymphocyte negative selection; B-cell negative selection; B-lymphocyte negative selection
Parent terms: is a B cell selection
Aspect: biological process
Evidence codes: ISO sequence orthology

Genes annotated directly (2):
- Bak1 (BCL2-antagonist/killer 1): acts upstream of or within, ISO
- Bax (BCL2 associated X, apoptosis regulator): acts upstream of or within, ISO
